# small thymus cortex

Organism: Mus musculus
Source: Mouse Genome Informatics, Mammalian Phenotype annotations of single-gene genotypes

decreased size of the outer part of a thymus lobule that surrounds the medulla and is composed of closely packed lymphocytes

Genes whose perturbation gives this phenotype (2):
- Il2rg (interleukin 2 receptor, gamma chain): Il2rg<tm1Wjl>/Y PMID:7697543
- Lrrc8a (leucine rich repeat containing 8A VRAC subunit A): Lrrc8a<tm1.1Geha>/Lrrc8a<tm1.1Geha> PMID:24752297

Further genes annotated to more specific terms (19):
- Abcc10 (ATP-binding cassette, sub-family C member 10)
- Abcc4 (ATP-binding cassette, sub-family C member 4)
- Abl1 (Abl proto-oncogene 1, non-receptor tyrosine kinase)
- Arid5b (AT-rich interaction domain 5B)
- Asl (argininosuccinate lyase)
- Atm (ataxia telangiectasia mutated)
- Bmi1 (Bmi1 proto-oncogene, polycomb ring finger)
- Csf1 (colony stimulating factor 1 (macrophage))
- Cux1 (cut-like homeobox 1)
- Ikzf1 (IKAROS family zinc finger 1)
- Jak3 (Janus kinase 3)
- Lama2 (laminin, alpha 2)
- Rps27l (ribosomal protein S27-like)
- Rrm2b (ribonucleotide reductase M2 B (TP53 inducible))
- Sgpl1 (sphingosine phosphate lyase 1)
- t (t-complex)
- Tcf7 (transcription factor 7, T cell specific)
- Trex1 (three prime repair exonuclease 1)
- Ttc7 (tetratricopeptide repeat domain 7)

Identifier: MP:0013592
Synonyms: decreased thymic cortex area; decreased thymic cortex size; decreased thymus cortex area; decreased thymus cortex size; reduced thymic cortex area; reduced thymic cortex size
Parent terms: is a abnormal thymus cortex morphology
Child terms with annotated genes: thymus cortex hypoplasia (20)
